# delta-catenin binding

Organism: Canis lupus familiaris
Source: Gene Ontology annotations
Aspect: molecular function
Evidence codes: IEA electronic annotation

Binding to the delta subunit of the catenin complex.

Genes annotated directly: enables, IEA (7):
PTPRJ, CCDC85B, DACT2, DACT1, PLPP3, DACT3, CDH26

Identifier: GO:0070097
Parent terms: is a protein binding
